GO term: G protein-coupled enkephalin receptor activity
Species: Rattus norvegicus
Database: Gene Ontology annotations
Description: Combining with an enkephalin, and transmitting the signal across the membrane by activating an associated G-protein. A enkephalin is a pentapeptide (Tyr-Gly-Gly-Phe-Met or Tyr-Gly-Gly-Phe-Leu) involved in regulating nociception in the body.
Identifier: GO:0038046
Parent terms: is a G protein-coupled opioid receptor activity; is a G protein-coupled peptide receptor activity
Aspect: molecular function
Evidence codes: IBA biological aspect of ancestor; IDA direct assay; IEA electronic annotation; ISO sequence orthology

Genes annotated directly (1):
- Oprd1 (opioid receptor, delta 1): enables, IDA PMID:7519274; IEA; IBA; ISO
